Pathway: ubiquitin/proteasome degradation pathway
Species: Homo sapiens
Database: Rat Genome Database Pathway Ontology annotations
Description: The pathway for the ATP-dependent non-lysosomal proteolysis catalyzed by the 26S proteasome and for which ubiquitylation, the post-translational covalent conjugation of ubiquitin to target proteins is a key signal.
Identifier: PW:0000144
Parent terms: is a ubiquitin, ubiquitin-like/proteasome degradation pathway
Child terms with annotated genes: altered ubiquitin/proteasome degradation pathway (7); proteasome degradation pathway involving cullin-dependent ubiquitin ligases (11)
Evidence codes: IEA electronic annotation; ISO sequence orthology; ISS sequence or structural similarity

Genes annotated directly (5):
- UBE2D2 (ubiquitin conjugating enzyme E2 D2): IEA from KEGG; ISO PMID:8754804
- UBE2I (ubiquitin conjugating enzyme E2 I): IEA from KEGG; ISS PMID:9013644
- SNCA (synuclein alpha): ISS PMID:14556719
- UBE2D4 (ubiquitin conjugating enzyme E2 D4): IEA from KEGG; ISO PMID:8754804
- SRC (SRC proto-oncogene, non-receptor tyrosine kinase): ISO PMID:14985360

Genes annotated directly: IEA from KEGG (176):
AIRE, ANAPC1, ANAPC10, ANAPC11, ANAPC13, ANAPC2, ANAPC4, ANAPC5, ANAPC7, BIRC2, BIRC3, BIRC6, BRCA1, BTRC, CBL, CBLB, CBLC, CDC16, CDC20, CDC23, CDC26, CDC27, CDC34, COP1, CUL1,
CUL2, CUL3, CUL4A, CUL4B, CUL5, CUL7, DDB1, DDB2, DET1, ELOB, ELOC, ERCC8, FANCL, FBXO2, FBXO4, FBXW11, FBXW7, FBXW8, FZR1, HERC1, HERC2, HERC3, HERC4, HUWE1, IFNG,
ITCH, KEAP1, KLHL13, KLHL9, MAP3K1, MDM2, MGRN1, MID1, NEDD4, NEDD4L, NHLRC1, PIAS1, PIAS2, PIAS3, PIAS4, PML, POMP, PPIL2, PRKN, PRPF19, PSMA1, PSMA2, PSMA3, PSMA4, PSMA5,
PSMA6, PSMA7, PSMA8, PSMB1, PSMB10, PSMB11, PSMB2, PSMB3, PSMB4, PSMB5, PSMB6, PSMB7, PSMB8, PSMB9, PSMC1, PSMC2, PSMC3, PSMC4, PSMC5, PSMC6, PSMD1, PSMD11, PSMD12, PSMD13, PSMD14,
PSMD2, PSMD3, PSMD4, PSMD6, PSMD7, PSMD8, PSME1, PSME2, PSME3, PSME4, PSMF1, RBX1, RCHY1, RHOBTB1, RHOBTB2, RNF7, SAE1, SEM1, SIAH1, SKP1, SKP2, SMURF1, SMURF2, SOCS1, SOCS3,
STUB1, SYVN1, TRAF6, TRIM32, TRIM37, TRIP12, UBA1, UBA2, UBA3, UBA6, UBA7, UBE2A, UBE2B, UBE2C, UBE2D1, UBE2D3, UBE2E1, UBE2E2, UBE2E3, UBE2F, UBE2G1, UBE2G2, UBE2H, UBE2J1, UBE2J2,
UBE2K, UBE2L3, UBE2L6, UBE2M, UBE2N, UBE2NL, UBE2O, UBE2Q1, UBE2Q2, UBE2QL1, UBE2R2, UBE2S, UBE2U, UBE2W, UBE2Z, UBE3A, UBE3B, UBE3C, UBE4A, UBE4B, UBOX5, UBR5, VHL, WWP1, WWP2,
XIAP

Further genes annotated to more specific terms (2):
- NAE1 (NEDD8 activating enzyme E1 subunit 1)
- NEDD8 (NEDD8 ubiquitin like modifier)
